Organism: Mus musculus
Source: singleCellBase
Tissue: Heart

Markers, PMID 30075129 (1):
Sema3g

Markers, PMID 30127033 (2):
- Kit (Kit proto-oncogene receptor tyrosine kinase)
- Sca1

Cell type: Hematopoietic stem cells, Heart
Papers: Endothelial Regeneration of Large Vessels Is a Biphasic Process Driven by Local Cells with Distinct Proliferative Capacities | Identification of a multipotent Twist2-expressing cell population in the adult heart
